# neurodevelopmental disorder with poor or absent speech, dysmorphic facies, and behavioral abnormalities

Organism: Rattus norvegicus
Source: Rat Genome Database disease ontology annotations
Evidence codes: ISO sequence orthology

An autosomal recessive intellectual developmental disorder characterized by global developmental delay including delays in walking and speech development, with some having hypotonia and inability to walk unsupported and most being nonverbal, intellectual disability ranging from mild to severe, and behavioral features including aggression, hyperactivity, and autism that has material basis in homozygous mutation in the NAV3 gene on chromosome 12q21.

Genes annotated directly (1):
- Nav3 (neuron navigator 3): ISO from OMIM; ISO from ClinVar PMID:25741868

Identifier: DOID:0070815
Synonyms: NAV3-ASSOCIATED NEURODEVELOPMENTAL DISORDER; NEDSFB; NEDUA; UMAIR-ALFADHEL NEURODEVELOPMENTAL DISORDER
Parent terms: is a autosomal recessive intellectual developmental disorder; is a Facies; is a Language Development Disorders
